Disease: Charcot-Marie-Tooth disease type 4B3
Species: Caenorhabditis elegans
Database: Alliance of Genome Resources disease annotations
Description: A Charcot-Marie-Tooth disease type 4 that has material basis in homozygous or compound heterozygous mutation in the SBF1 gene on chromosome 22q.
Identifier: DOID:0110194
Synonyms: Charcot-Marie-Tooth disease, demyelinating, type 4B3; CMT4B3; SBF1-RELATED CONDITION
Parent terms: is a Charcot-Marie-Tooth disease type 4; is a autosomal recessive disease
Evidence codes: IEA electronic annotation

Associated genes (1):
- mtm-5 (Myotubularin-related protein 5): implicated via orthology, IEA based on SBF1 (Hsa), Sbf1 (Mmu)
